# coenzyme biosynthetic process (GO:0009108)

Organism: Saccharomyces cerevisiae
Source: YeastEnrichr library GO Biological Process 2018
Set type: genes annotated to a Gene Ontology biological process

Genes (35):
- ACP1 (acyl carrier protein)
- BUD16 (putative pyridoxal kinase BUD16)
- BUD17 (putative pyridoxal kinase BUD17)
- CAB1 (pantothenate kinase)
- CAB2 (phosphopantothenate--cysteine ligase CAB2)
- CAB3 (phosphopantothenoylcysteine decarboxylase complex subunit CAB3)
- CAB4 (putative pantetheine-phosphate adenylyltransferase)
- CAB5 (putative dephospho-CoA kinase)
- ECM31 (3-methyl-2-oxobutanoate hydroxymethyltransferase)
- ERC1 (Erc1p)
- FAU1 (5-formyltetrahydrofolate cyclo-ligase)
- FMN1 (riboflavin kinase)
- FMS1 (polyamine oxidase)
- FOL2 (GTP cyclohydrolase I)
- FOL3 (dihydrofolate synthase)
- LIP5 (lipoate synthase)
- MTD1 (methylenetetrahydrofolate dehydrogenase (NAD(+)))
- PAD1 (phenylacrylic acid decarboxylase PAD1)
- PAN5 (2-dehydropantoate 2-reductase PAN5)
- PAN6 (pantoate--beta-alanine ligase PAN6)
- SAM1 (methionine adenosyltransferase SAM1)
- SAM2 (methionine adenosyltransferase SAM2)
- SIS2 (phosphopantothenoylcysteine decarboxylase complex subunit SIS2)
- SNO1 (putative pyridoxal 5'-phosphate synthase)
- SNO2 (putative pyridoxal 5'-phosphate synthase)
- SNO3 (putative pyridoxal 5'-phosphate synthase)
- SNZ1 (pyridoxine biosynthesis protein SNZ1)
- SNZ2 (pyridoxine biosynthesis protein SNZ2)
- SNZ3 (pyridoxine biosynthesis protein SNZ3)
- SPE1 (ornithine decarboxylase SPE1)
- SPE2 (adenosylmethionine decarboxylase SPE2)
- SPE3 (spermidine synthase)
- SPE4 (spermine synthase)
- THI80 (thiamine diphosphokinase)
- VHS3 (phosphopantothenoylcysteine decarboxylase complex subunit VHS3)
